# Papillary Renal Cell Carcinoma

Organism: Homo sapiens
Source: Harmonizome dataset DisGeNET Gene-Disease Associations
Set type: disease
Association: gene-disease associations curated from genetic association studies
Measurement: genetic association by data aggregation from genome-wide association and other genetic association studies

A renal cell carcinoma that is characterized by the development of multiple, bilateral papillary renal tumors. (Human Disease Ontology, DOID_4465)

Genes (218):
ABL1, ACE, ACE2, ACHE, ACY1, ADIPOQ, AHNAK, AKAP13, AKR1B10, AKT1, ALAD, ALDH1A1, ALK, ALOX12B, ALOX5, AMACR, ANXA4, AP5M1, APAF1, APC, APH1A, APRT, ARAF, ASB15, BAP1,
BCHE, BIRC5, BIRC7, BRAF, BSG, BTG3, BUB1, CA9, CAPG, CARD11, CASP2, CD274, CD38, CD47, CD82, CDC34, CDC73, CDH1, CDKN2A, CDR2, CFP, CHEK2, CLDN7, CMA1, CNN2,
CPQ, CRABP1, CRADD, CRYAB, CSMD3, CTSB, CTSD, CUL3, CUL7, DAPK1, DDR1, DHCR24, DNHD1, EEF2, EGF, EGFR, EIF2AK4, ELAVL2, ELOC, EPAS1, ERBB2, ETFA, FAAH2, FAM111B, FBXO11,
FBXO47, FBXW7, FGFR2, FGFR3, FH, FLCN, FLT1, FMN2, FOLH1, FOXE1, FPGT, FZD1, GABPA, GJB1, GRB7, GSTM1, GSTP1, GSTT1, HABP2, HARS1, HAVCR1, HIF1A, HNF1A, HNF1B, HRAS,
HSPA9, HSPB1, HSPD1, IFNA2, IGFBP7, IL13, IL4R, IL6, IL6R, INPP4B, KCNMA1, KDM4C, KDM5C, KDR, KEAP1, KIT, KMT2C, KRT32, KRT7, KRT8, L1CAM, LARP6, LDHB, LMAN2L, LMNA,
LRP1B, LRRK2, M6PR, MCAT, MCTS1, MET, MINPP1, MITF, MLLT10, MME, MSGN1, MTOR, MUC1, MUC4, MYC, NAPSA, NAV3, NDRG1, NF2, NFE2L2, NLRP12, NONO, OAT, OGG1, OR4C13,
PAK1, PAX2, PAX8, PBRM1, PDHB, PDXDC1, PEBP1, PGK1, PIDD1, PIK3CA, PNKD, POMC, PRAME, PRCC, PTEN, PTGS2, PTK7, PTPN12, PVALB, PYCR1, RAB37, RALBP1, RASSF1, RELA, RHEB,
RIOX2, RNF139, RPL14, RRM2, RYR1, SCARB1, SETD2, SETDB2, SFPQ, SFRP2, SHANK1, SLC16A1, SLC2A1, SLC49A4, SLC5A3, SMARCB1, SOD2, SPTBN4, SYNE2, SYP, TAGLN2, TBC1D25, TET2, TFE3, TGM2,
TIMP1, TIMP3, TNFSF10, TOP2A, TP53, TSC1, TWSG1, UBE2K, UBE2S, UNC5C, VEGFA, VHL, VMO1, XRCC1, YIPF3, ZNF536, ZNF765, ZNF804A

Link: https://www.disgenet.org/browser/0/1/0/C1306837
